FOXO3
Homo sapiens, miEAA, NPInter mature

microRNAs (25):
hsa-miR-330-3p hsa-miR-527 hsa-miR-3120-3p hsa-miR-3146 hsa-miR-154-3p hsa-miR-382-3p hsa-miR-518a-3p hsa-miR-4282 hsa-miR-302c-3p hsa-miR-579-3p hsa-miR-708-3p hsa-miR-3143 hsa-miR-122-3p hsa-miR-30c-5p hsa-miR-150-3p hsa-miR-922 hsa-miR-3139 hsa-miR-485-3p hsa-miR-487a-3p hsa-miR-671-3p hsa-miR-744-3p hsa-miR-28-3p hsa-miR-516b-3p hsa-miR-615-3p hsa-miR-2116-3p
